Monocyte CL0000576
Homo sapiens, Enrichr library Azimuth Cell Types 2021

Set type: marker genes of a cell type
Resource: https://azimuth.hubmapconsortium.org/

Genes (10):
AIF1, CTSS, FCN1, LYZ, MNDA, NEAT1, PSAP, S100A9, SERPINA1, TYROBP
